ORTHO-PHTHALALDEHYDE
Homo sapiens, DGIdb

Targets (6):
- AR (androgen receptor): DTC
- POLK (DNA polymerase kappa): DTC
- TDP1 (tyrosyl-DNA phosphodiesterase 1): DTC
- THRB (thyroid hormone receptor beta): DTC
- USP1 (ubiquitin specific peptidase 1): DTC
- VDR (vitamin D receptor): DTC
